regulation of phospholipid metabolic process
Canis lupus familiaris, Gene Ontology annotations

Any process that modulates the frequency, rate or extent of phospholipid metabolic process.

Identifier: GO:1903725
Synonyms: regulation of phospholipid metabolism
Parent terms: is a regulation of lipid metabolic process; is a regulation of phosphorus metabolic process
Regulates: regulates phospholipid metabolic process
Child terms with annotated genes: regulation of phosphatidylinositol dephosphorylation (2); regulation of phospholipid catabolic process (3); regulation of phospholipid biosynthetic process (5); regulation of phosphatidylcholine metabolic process (1); regulation of cardiolipin metabolic process (2); negative regulation of phospholipid metabolic process (1); positive regulation of phospholipid metabolic process (8)
Aspect: biological process
Evidence codes: IEA electronic annotation

Genes annotated directly (1):
- GNB3 (G protein subunit beta 3): involved in, IEA

Further genes annotated to more specific terms (13):
- SPATA18 (spermatogenesis associated 18)
- DNAJC19 (DnaJ heat shock protein family (Hsp40) member C19)
- ENPP7 (ectonucleotide pyrophosphatase/phosphodiesterase 7)
- PDGFB (platelet derived growth factor subunit B)
- PRKCD (protein kinase C delta)
- HTR2C (5-hydroxytryptamine receptor 2C)
- PLCH2 (phospholipase C eta 2)
- NR1H4 (nuclear receptor subfamily 1 group H member 4)
- MFSD2A (MFSD2 lysolipid transporter A, lysophospholipid)
- HTR2B (5-hydroxytryptamine receptor 2B)
- MTMR2 (myotubularin related protein 2)
- MTMR9 (myotubularin related protein 9)
- APOC2 (apolipoprotein C2)
